# GO0010388 cullin deneddylation

Organism: Mus musculus
Source: miEAA, miRWalk GO mature

microRNAs (2):
mmu-miR-15a-5p mmu-miR-17-5p
